Organism: Candida albicans SC5314
Source: Gene Ontology annotations
Aspect: molecular function
Evidence codes: IBA biological aspect of ancestor

Genes annotated directly (2):
- SEC61 (translocon subunit): enables, IBA
- SSH1 (Ssh1p): enables, IBA

Further genes annotated to more specific terms (8):
- CAALFM_C306970WA (signal recognition particle subunit)
- CAALFM_C402460WA (uncharacterized protein)
- CAALFM_C403930CA (RNA-binding signal recognition particle subunit)
- CAALFM_C602020CA (uncharacterized protein)
- PEX19 (Pex19p)
- PEX5 (Pex5p)
- PEX7 (Pex7p)
- SRP54 (RNA-binding signal recognition particle subunit)

GO term: signal sequence receptor activity
Binding to a signal sequence, a short stretch of amino acids found in a protein that acts as a signal for its proper localization in the cell.
Identifier: GO:0005048
Parent terms: is a molecular_function
Child terms with annotated genes: peroxisome signal sequence receptor activity (4); endoplasmic reticulum signal sequence receptor activity (3); ER lumen protein retrieval receptor activity (1)
